Organism: Rattus norvegicus
Source: miEAA, GO Annotations indirect mature

microRNAs (1):
rno-miR-139-5p

microRNA set: positive regulation of embryonic development (GO:0040019)
